Disease: familial isolated deficiency of vitamin E
Species: Rattus norvegicus
Database: Alliance of Genome Resources disease annotations
Description: A vitamin metabolic disorder characterized by progressive spino-cerebellar ataxia, loss of proprioception, areflexia, and marked deficiency in vitamin E that has material basis in homozygous or compound heterozygous mutation in the TTPA gene on chromosome 8q12.
Identifier: DOID:0090028
Synonyms: ataxia and retinitis pigmentosa with isolated vitamin E deficiency; ataxia with isolated vitamin E deficiency; ataxia with vitamin E deficiency; AVED; familial isolated vitamin E deficiency; Friedreich ataxia phenotype with selective vitamin E deficiency
Parent terms: is a vitamin metabolic disorder; is a autosomal recessive cerebellar ataxia; is a Vitamin E Deficiency
Evidence codes: IEA electronic annotation

Associated genes (1):
- Ttpa (alpha tocopherol transfer protein): implicated via orthology, IEA based on TTPA (Hsa), Ttpa (Mmu)
